Organism: Gallus gallus
Source: Gene Ontology annotations
Aspect: biological process
Evidence codes: IBA biological aspect of ancestor; IEA electronic annotation; ISS sequence or structural similarity

Genes annotated directly (3):
- NCBP1 (nuclear cap binding protein subunit 1): involved in, ISS; IBA
- PNRC2 (proline rich nuclear receptor coactivator 2): involved in, ISS; IBA
- SMG6 (SMG6 nonsense mediated mRNA decay factor): involved in, IBA; IEA

Genes annotated directly: involved in, IEA; IBA (5):
GDPD1, SMG1, UPF1, UPF2, UPF3B

Genes annotated directly: involved in, IEA (4):
- RNPS1 (RNA binding protein with serine rich domain 1)
- UPF3A (UPF3A regulator of nonsense mediated mRNA decay)
- CTIF (CBP80/20-dependent translation initiation factor)
- DCP2 (decapping mRNA 2)

Genes annotated directly: involved in, IBA (4):
DHX34, MAGOH, SMG5, SMG7

Further genes annotated to more specific terms (3):
- SKIV2L (Ski2 like RNA helicase)
- TTC37 (tetratricopeptide repeat domain 37)
- WDR61 (WD repeat domain 61)

GO term: nuclear-transcribed mRNA catabolic process, nonsense-mediated decay
The nonsense-mediated decay pathway for nuclear-transcribed mRNAs degrades mRNAs in which an amino-acid codon has changed to a nonsense codon; this prevents the translation of such mRNAs into truncated, and potentially harmful, proteins.
Identifier: GO:0000184
Synonyms: mRNA breakdown, nonsense-mediated decay; mRNA catabolic process, nonsense-mediated; mRNA catabolism, nonsense-mediated; mRNA degradation, nonsense-mediated decay; nonsense-mediated mRNA decay; nuclear mRNA catabolic process, nonsense-mediated decay
Parent terms: is a nuclear-transcribed mRNA catabolic process
Child terms with annotated genes: nuclear-transcribed mRNA catabolic process, 3'-5' exonucleolytic nonsense-mediated decay (3)
